KIZ (Homo sapiens): relations recorded in curated interaction databases

KIZ interacts with BMX (IntAct/BioGRID) [PMID 28514442, 33961781]; CEP128 (IntAct/BioGRID) [PMID 26638075]; CEP192 (BioGRID) [PMID 24613305]; CEP72 (IntAct) [PMID 19536135]; CRYAA (BioGRID) [PMID 24453475]; CTBP2 (BioGRID) [PMID 30585266]; DPYSL3 (IntAct/BioGRID) [PMID 28514442, 33961781]; EXOC3 (IntAct/BioGRID) [PMID 28514442, 33961781]; FANCM (BioGRID) [PMID 33961781]; FGFR3 (IntAct) [PMID 32814053]; HNRNPL (BioGRID) [PMID 28611215]; HRAS (IntAct) [PMID 32814053]; KIAA0753 (BioGRID) [PMID 24613305]; MEOX2 (IntAct/BioGRID) [PMID 25416956]; NDC80 (BioGRID) [PMID 34079125]; NIN (BioGRID) [PMID 28718761]; NINL (BioGRID) [PMID 28718761]; PCM1 (IntAct/BioGRID) [PMID 26638075, 34079125]; PRDM1 (BioGRID) [PMID 33961781]; PRPS2 (BioGRID) [PMID 33961781]; PSMD14 (BioGRID) [PMID 30745168]; RET (BioGRID) [PMID 26638075, 34079125]; SASS6 (BioGRID) [PMID 34079125]; SCLT1 (IntAct/BioGRID) [PMID 26638075, 28514442, 33961781]; SYCE3 (IntAct/BioGRID) [PMID 28514442, 33961781].
KIZ interacts with TACC3 (IntAct/BioGRID) [PMID 25416956, 32296183]; TFIP11 (IntAct/BioGRID) [PMID 32296183]; TNRC6A (BioGRID) [PMID 29395067]; TNRC6B (BioGRID) [PMID 29395067]; TNRC6C (BioGRID) [PMID 29395067].